embryonal rhabdomyosarcoma
Mus musculus, Alliance of Genome Resources disease annotations

A rhabdomyosarcoma wherein the mesenchymally-derived malignant cells resemble the primitive developing skeletal muscle of the embryo; it occurs most often in the head and neck area or in the genital or urinary organs.

Identifier: DOID:3246
Parent terms: is a rhabdomyosarcoma; is a embryonal carcinoma
Evidence codes: IEA electronic annotation

Associated genes (2):
- Slc67a1 (solute carrier family 67 member 1): implicated via orthology, IEA based on SLC67A1 (Hsa)
- Dicer1 (dicer 1, ribonuclease type III): implicated via orthology, IEA based on DICER1 (Hsa)
